GO term: manganese ion transmembrane transporter activity
Species: Rattus norvegicus
Database: Gene Ontology annotations
Description: Enables the transfer of manganese (Mn) ions from one side of a membrane to the other.
Identifier: GO:0005384
Parent terms: is a transition metal ion transmembrane transporter activity
Child terms with annotated genes: P-type manganese transporter activity (2); calcium:manganese antiporter activity (1)
Aspect: molecular function
Evidence codes: IBA biological aspect of ancestor; IDA direct assay; IEA electronic annotation; ISO sequence orthology; ISS sequence or structural similarity

Genes annotated directly (6):
- Slc30a10 (solute carrier family 30, member 10): enables, IEA; ISO
- Trpm2 (transient receptor potential cation channel, subfamily M, member 2): enables, ISO
- Tmem165 (transmembrane protein 165): enables, IBA
- Slc11a1 (solute carrier family 11 member 1): enables, ISS; IBA; ISO
- Slc11a2 (solute carrier family 11 member 2): enables, IDA PMID:9242408; IBA; ISO
- Slc39a14 (solute carrier family 39 member 14): enables, IEA; ISO

Further genes annotated to more specific terms (2):
- Atp2c1 (ATPase secretory pathway Ca2+ transporting 1)
- Atp2c2 (ATPase secretory pathway Ca2+ transporting 2)
